# offset

Organism: Homo sapiens
Source: Harmonizome dataset GeneRIF Biological Term Annotations
Set type: biological term
Association: gene-biological term associations from literature-supported statements describing functions of genes
Measurement: association by literature curation

Genes (9):
- AR (androgen receptor)
- LEP (leptin)
- GHRL (ghrelin and obestatin prepropeptide)
- BCL2 (BCL2 apoptosis regulator)
- GADD45GIP1 (GADD45G interacting protein 1)
- BMPR1B (bone morphogenetic protein receptor type 1B)
- HMOX1 (heme oxygenase 1)
- BMPR1A (bone morphogenetic protein receptor type 1A)
- NPPC (natriuretic peptide C)
